Organism: Homo sapiens
Source: DoRothEA, low-confidence levels D and E
Confidence scale: A (highest, curated) to E (lowest, predicted from motifs or co-expression)

Confidence E, positive mode of regulation (51):
- ZNF416 (zinc finger protein 416)
- TADA1 (transcriptional adaptor 1)
- ZSCAN12 (zinc finger and SCAN domain containing 12)
- ZNF322 (zinc finger protein 322)
- ZNF260 (zinc finger protein 260)
- ZNF382 (zinc finger protein 382)
- ACVR2B (activin A receptor type 2B)
- MTNAP1 (mitochondrial nucleoid associated protein 1)
- CSNK1G1 (casein kinase 1 gamma 1)
- GIGYF2 (GRB10 interacting GYF protein 2)
- GPATCH2L (G-patch domain containing 2 like)
- UBR2 (ubiquitin protein ligase E3 component n-recognin 2)
- ZNF250 (zinc finger protein 250)
- GOPC (golgi associated PDZ and coiled-coil motif containing)
- ZNF510 (zinc finger protein 510)
- GIT2 (GIT ArfGAP 2)
- MSL2 (MSL complex subunit 2)
- PCM1 (pericentriolar material 1)
- ZNF766 (zinc finger protein 766)
- ZNF556 (zinc finger protein 556)
- ZNF570 (zinc finger protein 570)
- KLHL36 (kelch like family member 36)
- ZNF24 (zinc finger protein 24)
- FAN1 (FANCD2 and FANCI associated nuclease 1)
- UBN2 (ubinuclein 2)
- PRUNE1 (prune exopolyphosphatase 1)
- ZFP30 (ZFP30 zinc finger protein)
- ZNF398 (zinc finger protein 398)
- NSD3 (nuclear receptor binding SET domain protein 3)
- ZNF329 (zinc finger protein 329)
- ZC3H14 (zinc finger CCCH-type containing 14)
- ZNF14 (zinc finger protein 14)
- ZNF253 (zinc finger protein 253)
- LRP6 (LDL receptor related protein 6)
- SERAC1 (serine active site containing 1)
- KDM1A (lysine demethylase 1A)
- ZFP82 (ZFP82 zinc finger protein)
- EPM2AIP1 (EPM2A interacting protein 1)
- ANKRD13A (ankyrin repeat domain 13A)
- PRDM2 (PR/SET domain 2)
- MGA (MAX dimerization protein MGA)
- ZNF568 (zinc finger protein 568)
- TRMT5 (tRNA methyltransferase 5)
- RSBN1L (round spermatid basic protein 1 like)
- PHF12 (PHD finger protein 12)
- ZNF623 (zinc finger protein 623)
- UBXN7 (UBX domain protein 7)
- PHC3 (polyhomeotic homolog 3)
- ZNF8 (zinc finger protein 8)
- VIRMA (vir like m6A methyltransferase associated)
- MTRFR (mitochondrial translation release factor in rescue)

Transcription factor: ZNF555 (zinc finger protein 555)
